Organism: Sus scrofa
Source: Gene Ontology annotations
Aspect: cellular component
Evidence codes: IBA biological aspect of ancestor; IEA electronic annotation

Genes annotated directly: part of, IEA (9):
MRPL24, MRPL37, MRPL58, MRPL33, GADD45GIP1, MRPL20, MRPL10, MRPL18, MRPL57

Genes annotated directly: part of, IBA; IEA (24):
MRPL11, MRPL12, MRPL13, MRPL15, MRPL16, MRPL17, MRPL19, MRPL2, MRPL3, MRPL30, MRPL32, MRPL34, MRPL36, MRPL38, MRPL4, MRPL43, MRPL44, MRPL46, MRPL47, MRPL49, MRPL50, MRPL51, MRPL54, MRPL9

Genes annotated directly: part of, IBA (7):
A0A5G2RDX8, A0A8D0ZHN3, A0A8W4FJQ4, MRPL1, MRPL22, MRPL23, MRPL42

Genes annotated directly: part of, IEA; IBA (4):
MRPL41, MRPL40, MRPL52, MRPL55

GO term: mitochondrial large ribosomal subunit
The larger of the two subunits of a mitochondrial ribosome. Two sites on the ribosomal large subunit are involved in translation: the aminoacyl site (A site) and peptidyl site (P site).
Identifier: GO:0005762
Parent terms: is a organellar large ribosomal subunit; is a mitochondrial protein-containing complex; part of mitochondrial ribosome
